Organism: Homo sapiens
Source: Probes & Drugs

Targets (18):
- POLB (DNA polymerase beta): biochemical pActivity 4.3
- PTPN11 (protein tyrosine phosphatase non-receptor type 11): biochemical pActivity 5.53
- MEN1 (menin 1): biochemical pActivity 5.0
- RECQL (RecQ like helicase): biochemical pActivity 4.45
- MCL1 (MCL1 apoptosis regulator, BCL2 family member): biochemical pActivity 5.4
- L3MBTL1 (L3MBTL histone methyl-lysine binding protein 1): biochemical pActivity 4.5
- FFP: biochemical pActivity 4.45
- MAPK1 (mitogen-activated protein kinase 1): biochemical pActivity 4.45
- CASP6 (caspase 6): biochemical pActivity 4.83
- KMT2A (lysine methyltransferase 2A): biochemical pActivity 5.0
- FBXO3 (F-box protein 3): biochemical pActivity 4.65
- GPR55 (G protein-coupled receptor 55): antagonist; biochemical pActivity 6.66
- MAPT (microtubule associated protein tau): biochemical pActivity 4.6
- TDP1 (tyrosyl-DNA phosphodiesterase 1): biochemical pActivity 4.4
- DUSP3 (dual specificity phosphatase 3): biochemical pActivity 5.56
- BLM (BLM RecQ like helicase): biochemical pActivity 4.55
- LMNA (lamin A/C): biochemical pActivity 4.9
- RORC (RAR related orphan receptor C): biochemical pActivity 4.9

Compound: ML-193
